# Torsades de Pointes

Organism: Homo sapiens
Source: Rat Genome Database disease ontology annotations
Evidence codes: EXP inferred from experiment; IAGP association of genotype and phenotype

A malignant form of polymorphic ventricular tachycardia that is characterized by HEART RATE between 200 and 250 beats per minute, and QRS complexes with changing amplitude and twisting of the points. The term also describes the syndrome of tachycardia with prolonged ventricular repolarization, long QT intervals exceeding 500 milliseconds or BRADYCARDIA. Torsades de pointes may be self-limited or may progress to VENTRICULAR FIBRILLATION.

Genes annotated directly (10):
- SCN5A (sodium voltage-gated channel alpha subunit 5): EXP from CTD PMID:12208804; IAGP from ClinVar PMID:17161064
- KCNH2 (potassium voltage-gated channel subfamily H member 2): EXP from CTD PMID:15043509
- CYP3A4 (cytochrome P450 family 3 subfamily A member 4): EXP from CTD PMID:15875343
- ANK2 (ankyrin 2): IAGP from ClinVar PMID:17161064
- TANGO2 (transport and golgi organization 2 homolog): IAGP from ClinVar PMID:25741868; IAGP from ClinVar PMID:26805781
- KCNE1 (potassium voltage-gated channel subfamily E regulatory subunit 1): IAGP PMID:22100668
- KCNQ1 (potassium voltage-gated channel subfamily Q member 1): IAGP from ClinVar PMID:17161064
- COL11A1 (collagen type XI alpha 1 chain): IAGP from ClinVar PMID:25741868
- FBN1 (fibrillin 1): IAGP from ClinVar PMID:17657824
- RYR2 (ryanodine receptor 2): IAGP from ClinVar PMID:11159936

Identifier: DOID:9005444
Synonyms: Torsade de Pointes
Parent terms: is a Ventricular Tachycardia
